Organism: Homo sapiens
Source: Gene Ontology annotations
Aspect: biological process
Evidence codes: IEA electronic annotation; NAS non-traceable author statement

Genes annotated directly (1):
- ACR (acrosin): involved in, NAS PMID:10418103; IEA

GO term: acrosome matrix dispersal
The proteolytic digestion of components in the acrosomal matrix that occurs as part of the acrosome reaction. The process can occur either in the cumulus oophorous facilitating the penetration of it by the sperm, or at the zona pellucida allowing the sperm to reach the plasma membrane of the egg where the inner acrosomal membrane of the sperm can interact with the egg plasma membrane.
Identifier: GO:0002077
Parent terms: is a protein catabolic process; part of acrosome reaction
